Organism: Mus musculus
Source: Rat Genome Database disease ontology annotations
Evidence codes: IAGP association of genotype and phenotype; IEP expression pattern; IMP mutant phenotype; ISO sequence orthology

Genes annotated directly (61):
- Il20ra (interleukin 20 receptor, alpha): IEP PMID:18246602
- Trem1 (triggering receptor expressed on myeloid cells 1): ISO PMID:24465168
- Grk2 (G protein-coupled receptor kinase 2): ISO PMID:24465168
- Ren1 (renin 1 structural): exacerbates, ISO PMID:31723628
- Il19 (interleukin 19): IMP PMID:18246602
- Ifng (interferon gamma): ISO PMID:25403265
- Plaur (plasminogen activator, urokinase receptor): IMP PMID:20693875
- Pdcd1 (programmed cell death 1): ISO PMID:29702526 | severity, ISO PMID:26063974
- Tnf (tumor necrosis factor): ISO PMID:12622907; ISO from CTD PMID:20054000 | treatment, ISO PMID:2213560
- Nppc (natriuretic peptide type C): ISO PMID:8117275
- C5ar1 (complement component 5a receptor 1): ISO from CTD PMID:18063050
- Zc3h12a (zinc finger CCCH type containing 12A): IMP PMID:23422584
- Fancc (Fanconi anemia, complementation group C): IMP PMID:17404312
- Serping1 (serine (or cysteine) peptidase inhibitor, clade G, member 1): treatment, ISO PMID:8172580
- Parp1 (poly (ADP-ribose) polymerase family, member 1): IMP PMID:12445868
- Hmox1 (heme oxygenase 1): ISO PMID:18208666
- Sftpb (surfactant associated protein B): ISO PMID:15190959
- Serpine1 (serine (or cysteine) peptidase inhibitor, clade E, member 1): susceptibility, ISO PMID:20429897
- Cckbr (cholecystokinin B receptor): ISO PMID:15948246
- Ccl2 (C-C motif chemokine ligand 2): disease progression, ISO PMID:28834779
- H2-Ea (histocompatibility 2, class II antigen E alpha): ISO PMID:17568330; ISO from CTD PMID:28771573 | disease progression, ISO PMID:15644645
- Cd274 (CD274 antigen): ISO PMID:29702526 | severity, ISO PMID:26063974
- A2m (alpha-2-macroglobulin): treatment, ISO PMID:2424486
- Pik3cd (phosphatidylinositol-4,5-bisphosphate 3-kinase catalytic subunit delta): severity, IMP PMID:28659355
- Aqp1 (aquaporin 1): ISO from CTD PMID:24028651
- Serpinf1 (serine (or cysteine) peptidase inhibitor, clade F, member 1): severity, ISO PMID:6158114
- Il10 (interleukin 10): IMP PMID:7593621; ISO PMID:25403265 | onset, IAGP PMID:12117955 | severity, IEP PMID:28659355
- Ogg1 (8-oxoguanine DNA-glycosylase 1): IMP PMID:15677345
- Gc (vitamin D binding protein): ISO from CTD PMID:17852808
- Hspa1b (heat shock protein family A (Hsp70) member 1B): susceptibility, ISO PMID:12771604
- Il1rn (interleukin 1 receptor antagonist): susceptibility, ISO PMID:23014359 | treatment, ISO PMID:15516267
- Thpo (thrombopoietin): ISO PMID:20467749
- Adrb2 (adrenergic receptor, beta 2): disease progression, ISO PMID:19850944 | treatment, ISO PMID:16076286
- F2 (coagulation factor II): severity, ISO PMID:2788582
- Proc (protein C): IMP PMID:19320827 | treatment, ISO PMID:21850534
- Il27 (interleukin 27): IEP PMID:20435892
- Serpinc1 (serine (or cysteine) peptidase inhibitor, clade C (antithrombin), member 1): treatment, ISO PMID:16732381
- Ido1 (indoleamine 2,3-dioxygenase 1): severity, ISO PMID:21765346
- Eno2 (enolase 2, gamma neuronal): ISO PMID:17083782
- Mir494 (microRNA 494): severity, ISO PMID:30783439
- Mir21a (microRNA 21a): ameliorates, IMP PMID:31189875 | exacerbates, IMP PMID:28437377
- Ager (advanced glycosylation end product-specific receptor): IAGP PMID:21270403
- Mc2r (melanocortin 2 receptor): ISO PMID:2822467
- Socs1 (suppressor of cytokine signaling 1): severity, IMP PMID:19469017
- H2-Eb1 (histocompatibility 2, class II antigen E beta): ISO PMID:15644645
- Il20rb (interleukin 20 receptor beta): IEP PMID:18246602
- Tbxa2r (thromboxane A2 receptor): treatment, ISO PMID:7816742
- Mbl2 (mannose-binding lectin (protein C) 2): ISO PMID:17202308 | susceptibility, ISO PMID:17202308
- Mir155 (microRNA 155): ISO PMID:29979224
- Adm (adrenomedullin): ISO PMID:17318497; ISO PMID:17766482
- Ace (angiotensin I converting enzyme): severity, ISO PMID:28336767
- Nos2 (nitric oxide synthase 2, inducible): ISO PMID:16601845; ISO from CTD PMID:8745224
- Il1b (interleukin 1 beta): severity, IEP PMID:28659355
- Adk (adenosine kinase): IMP PMID:8207212
- mt-Nd1 (NADH dehydrogenase 1, mitochondrial): susceptibility, ISO PMID:19487983
- Nfkbia (nuclear factor of kappa light polypeptide gene enhancer in B cells inhibitor, alpha): treatment, ISO PMID:11961112
- Mif (macrophage migration inhibitory factor (glycosylation-inhibiting factor)): ISO PMID:17381395; ISO PMID:17565848
- Elane (elastase, neutrophil expressed): treatment, ISO PMID:18323746
- Sell (selectin, lymphocyte): ISO PMID:19375498
- Ptx3 (pentraxin related gene): ISO PMID:30687307
- Tfpi (tissue factor pathway inhibitor): treatment, ISO PMID:11776329

Disease: toxic shock syndrome
A commensal bacterial infectious disease that results in infection, has material basis in Streptococcus pyogenes or has material basis in Staphylococcus aureus, which produce toxins that are absorbed systemically and produce the systemic manifestations. The infection has symptom fever, has symptom rash, has symptom hypotension, has symptom multiorgan failure, has symptom desquamation, has symptom vomiting, has symptom diarrhea, has symptom headache, and has symptom nonfocal neurologic abnormalities.
Identifier: DOID:14115
Synonyms: toxic shock; toxic shock syndromes; TSS
Parent terms: is a commensal bacterial infectious disease; is a Sepsis
